INTS11 (integrator complex subunit 11) (part 6 of 10)
Homo sapiens, GTRD 20.06

Method: at least one ChIP-seq meta-cluster of the factor in the promoter, -1000 to +100 bp from the transcription start site

Bound genes, continued:
KIF5B, DNAAF10, ANGPTL6, ENSG00000261071, UBE2T, GDAP2, ENSG00000262000, C19orf84, ENSG00000268879, KLF4, CUTALP, MERTK, LOC124904686, USP24P1, LINC00940, AC068205.1, AL354813.1, AL500522.1, TRAJ6, KCTD8, MCPH1-DT, TRRAP, ERICH6, GRIN2A, MAPK6,
CBLL1, CD2BP2, LIPC, CDC23, RNU6-105P, ENSG00000260803, AC103739.1, LOC124900246, LOC102724323, SCUBE1-AS1, PRKAR2B, AKIRIN2, PLS3, FAM86B2-DT, ENSG00000231648, AC061975.1, FECH, CERT1, ETFDH, MIR548K, REEP1, ENSG00000279806, ENSG00000228195, PPHLN1, GOLGA7B,
RAB44, RGS20, ENSG00000267629, ENSG00000257360, ENSG00000248949, ILF3-DT, EBF3, SLC5A11, ABHD14A-ACY1, CD82-AS1, CT83, ADK, ENSG00000237530, UBE2S, PRR14L, AC107373.2, TIMM22, HHLA2, SPRED1, SNX6, ENSG00000229291, RGCC, PCLO, AC211433.2, AC008763.1,
TTC28, CRYBB2, TFG, HIPK3, ENSG00000265179, SLC25A45, DUSP18, AC138466.1, TFB2MP1, RPL31, HSPA6, RBX1, RAMP2-AS1, SNORA3A, NOL6, DTX3, RNA5SP194, ZDHHC8BP, LYPD5, SRSF4, ENSG00000236440, ARL16, RFPL3, DOCK5, MAL,
TUBD1, CHRNE, TCF19, ARHGAP21, ZNF397, DUT, DLX6, UCHL5, TSPYL4, NTAN1P2, ATP6V0E1, ENSG00000256633, ENSG00000181135, TFDP1, TESMIN, TMPPE, EPCIP-AS1, GPR135, RANBP6, BRD7, ZNF382, FOXN3-AS2, ENSG00000238275, AL138762.1, MCTS2,
AC005339.1, MT-TC, ENSG00000265798, STAC, ENSG00000224888, AHSA1, ENSG00000273269, MAP3K10, ENSG00000257847, AL157813.1, PIP4P2, MEX3A, DAG1, CASP9, VPS51P11, ACIN1, GNPAT, DHX32, UBC, ENSG00000235082, SNAI1, ESF1, FBXO5, AL121906.1, ENSG00000224728,
MIR4259, R3HDM2-DT, UGT3A2, ENSG00000260927, ENSG00000228737, LINC00957, LINC01411, TDH, SKOR1, ENSG00000255050, RYK, GPM6A, PNPLA1, NPDC1, RN7SL833P, ENSG00000251204, PCF11, MT1JP, ENSG00000279809, ENSG00000273272, ENSG00000257060, OTOP1P1, ENSG00000279255, EMG1-1, FAM50B,
OPTN, AC233992.3, ENSG00000278773, ENSG00000234174, ANAPC4, ENSG00000279528, PRDX5, TNFAIP6, NUTM2B-AS1, NAA20, SIGLEC9, MAP3K19, CALCOCO1, COX8CP1, CLPP, ENSG00000231978, ENSG00000260483, CPLX2, MRLN, RNF225, LRFN5, RNA5SP291, LUC7L2, QRICH1, ZNF814,
GUCY1B2, RN7SL600P, RNU6ATAC16P, Z82173.1, ENSG00000249240, SMG1P5, PTGES3L-AARSD1, SANBR, PDLIM2, EPG5, DUX4L18, RNU6-733P, CDRT15P3, ENSG00000274430, CDK2AP2, DRC10, AL662844.4, ENSG00000213120, ENSG00000278400, NRM, ENSG00000248114, ATP1A3, GAL, PROKR1, ACTMAP,
PTGER1, FNDC1-AS1, ENSG00000267561, EMILIN3, AL592166.1, ENSG00000234695, TEX29, LINC00654, LHX2, LOC124900402, CCRL2, ENSG00000250359, AL513211.1, CTNNB1, KLRC2, FAM20B, C19orf33, TAX1BP3, TRPV2, NPHP4, AC040934.1, RNF135, TIGIT, MIR4767, ENSG00000280211,
RPL34P5, CXCR2, ENSG00000213434, PGAM2, TSPYL5, INTU, SDC1, DYNLL2, MIR6081, A4GALT, ENSG00000237669, RNU6-1097P, FRMD3-AS1, CD276, SCTR-AS1, LUZP1, AC020922.4, DCDC1, AKR1D1, HDAC3, KCNE2, NKAPP1, P3R3URF, PSMA6, RN7SL688P,
DHTKD1, SNRPA1-DT, RCC2-AS1, ARID3B, CRHR1, GFPT1, ENSG00000278993, ITGA11, SLC16A2, GMCL1, HSPB6, TXNDC2, PLEKHA8P1, NKPD1, MIR7702, FOLR1, NSUN5P1, SARS1, PITPNC1, KMT2A, FUCA1, LINC00114, CSNK1G3, ENSG00000254067, CRTC2,
HERC1, H2AC14, KRT19, FAM9B, LOC124904975, PPP1R14B, TCEANC, TSNAX-DISC1, ZNF433-AS1, INSL6, MTPN, LINC01149, TMOD2, RTN3, TMEM43, MIR6892, SLC27A4, SFXN3, FRRS1, PDGFRA, ZNNT1, LOC124904114, ADAMTS16, RNF181, GAK,
BHLHA9, ARFGAP2, RPL22P3, PEX6, SLC9A2, RYR2, DTX2P1-UPK3BP1-PMS2P11, ENSG00000176933, NEK1, OSBPL8, STXBP5L, ENSG00000167774, PELI3, TPO, ENSG00000269473, TAF13, CIAPIN1, C9orf72, GSTT4, ENSG00000270811, ABCF3, HSD17B12, AC018814.1, SLC23A1, ENSG00000229334,
LINC01116, ARL17A, MARK3, AC092832.2, GPSM2, PTENP1, LSM1, ENSG00000237945, GALE, MAX, ZNF235, ENSG00000222439, CHRNB4, COX14, OASL, PCDH9, PRMT2, ZNF701, SAFB2, WDR73, DIAPH1, CCDC90B, WDR1, TAF11, AL645608.1,
AC007923.4, SACM1L, GMFG, POU4F1, CERS3, ENSG00000265799, CLMB, CLEC2B, SLC16A14, HOXC4, ENSG00000280440, TFDP2, MYO1G, EMID1, SYT7, ENSG00000231840, ENSG00000259786, FBRSL1, TWIST2, NLGN2, GDPD2, MIR1302-7, RBL1, IMP3, NOC3L,
SESN1, SPATA33, ENSG00000254687, MTA3, DUSP4, ABCA7, GOLGA8B, OSBPL7, HNRNPU, MIR155HG, LOC105374971, PADI3, ENSG00000228132, ENSG00000257129, ENSG00000277041, AC006064.5, SUCLA2-AS1, ABAT, ARAF, PRDX3, ARMC8, PGP, ANKRD33BP1, PLA2G4E-AS1, CEP350,
PHKA1, H2BC9, CIITA, ENSG00000279703, ENSG00000271596, RAB11A, STAG1-DT, AC093904.1, ENSG00000280327, TMX4, CSNK1G1, RN7SL555P, GALNT2, NME7, RNU1-151P, LRP6, SPIN4, AC134043.2, ENSG00000269514, AC106028.4, ZBTB20, LINC01018, LOC107987014, CNTN2, HNRNPM,
AC015726.2, NSUN5P2, AC091769.2, TMEM167A, MCFD2, IFITM10, C20orf144, CLDN5, NDUFB7, CAPRIN2, FHL2, AL008638.3, QTMAN-AS1, SNCAIP, COL9A2, LAMA5, SAXO2, ENSG00000283321, MIR1915, ZNF391, PRR15, PFKM, PTGDR, CDKAL1, ADSS2,
EPGN, CERS5, ENSG00000241889, DMPK, CCR10, ADSL, AC079171.1, KIF2C, TRBC2, NDUFA7, ENSG00000273167, ZNF714, ENSG00000225463, ENSG00000255595, AC100788.1, IPO8, ENSG00000166272, STEEP1, ENSG00000245156, CALHM2, GTF2A2, LOC124900366, CFAP119, WNT2B, LINC01816,
TOX-DT, PLPP5, KRT71, AL353732.1, CCDC85A, RBM47-AS1, MAF1, ENSG00000258018, BRD7P5, RPSA, XTBD1, ACVR2B-AS1, AL356309.1, AC034102.6, SLC39A3, MIR8059, MAP7-AS1, AP2B1, CYP4F12, INTS1, ENSG00000267725, ARPC4-TTLL3, LOC105375623, H2AC16, ZMYND19,
MDP1, ENSG00000282508, SYMPK, ENSG00000269547, NDUFB3, ENSG00000283299, CUX1, APH1A, PDE4D-AS1, MRPS31, GPAT4, UNC5B-AS1, ATF6-DT, FIGNL1, PIK3CB, ZNF680, EID2B, PLEKHG2, XPO5, ENSG00000223803, ENSG00000250853, SMPDL3B, AC091152.2, HCG27, SESN3,
FUNDC2, FBXL12, CITED4, HAUS7, MIR3659, RPL18P11, AC010973.2, BCL2L13, AC091045.1, CHRNA3, GLIS3, TSPO, ENSG00000280187, EPM2A-DT, ARHGEF15, Z98752.4, GRINA, TAF1A-AS1, ADGRL2, KEAP1, MIR6737, ARLNC1, NR4A1, ENSG00000267336, MIR4703,
AK3P7, C1QL2, RNU6-1309P, FKTN-AS1, ATP6V1FP2, KCNN1, ENSG00000259192, KRTAP9-2, RNU2-2, TCAP, EIF3A, NRSN2-AS1, SRP72P2, ENSG00000278151, ENSG00000279799, LRRC37A6P, ENSG00000282728, DMBT1, TUBGCP4, TACC1, AP000864.1, CENPS, ENSG00000214900, LINC02723, HMG20B,
ZNF687, FAR2P3, ATOX1, AFAP1L1, SFR1, KIAA0319, ENSG00000272068, AC007834.1, KIRREL1, ENSG00000259963, ENSG00000233962, PMS2, PRRG3, SYTL1, ABHD4, LINC01143, DUSP15, ENSG00000272869, AC004231.3, TIPE1, STARD6, DZIP1, AQP7, SYT12, GHDC,
CDIN1, ENSG00000230051, ENSG00000206417, ENSG00000260469, FOXC1, CELF1, ENSG00000280046, AC009403.2, AC026954.3, MALT1, ENSG00000223813, RBMX, CLDN18, FAM163A, GPATCH2L, ANK3, SLC25A40, ENSG00000282527, ZNF879, REX1BD, FIZ1, ENSG00000249599, ACTN1, SNORD59A, AL592071.1,
MTATP6P17, KBTBD6, AMFR, TRIM52, DHFR, ANKRD11-AS2, SPICE1, ZMAT3, MSC-AS1, PROCR, ENSG00000275372, SSTR3, ENSG00000242849, PDCD5, CHCHD4P1, CEP170, TATDN1, AC245041.2, SLC39A14, LOC124900275, RELA, SLX9, KCNIP4, AKAP3, PALD1,
AC109462.1, GRIPAP1, ENSG00000261395, MIR9-3HG, MICALL1, ENSG00000214283, AC022364.1, RCAN3, AL596202.1, SMIM26, WFIKKN2, ENSG00000237786, RNU6-333P, AC010487.3, BOLA3, AC021860.1, CCDC116, ENSG00000270067, GRHL2-DT, MT-CO1, NALT1, GCOM1, RBM48, GFM2, COX5B,
LCMT1-AS1, MIR4298, ENSG00000227803, ARHGAP22, ETV4, ENSG00000261029, F10-AS1, LOC101928782, ENSG00000267120, FLT3, GTF2A1L, GCSH, IL18BP, RNF123, ZNFX1, ATF2, MTFMT, FGF14-AS2, ENSG00000272617, ZNF56P, ENSG00000277129, ENSG00000246448, CIBAR1-DT, RPL13P12, LINC01342,
ZNF692-DT, MIR593, TMTC3, VGF, AL137127.1, MASP1, CPAP, ENSG00000279040, ENSG00000217585, AC013565.3, LINC02098, ARL10, ENSG00000235655, AL445647.1, EDF1, ENSG00000257564, FGF8, LTV1, PHLDA1, ENSG00000248993, MIR4425, ENSG00000269179, PIAS1, DLK1, WAPL,
SYPL2, NCKAP5L, CRMP1, NCAPG2, ANKRD34C-AS1, AC139887.4, CSRP1-AS1, RNASEK, GET3, AC020558.2, CUL1, ABCC9, NMI, ENSG00000244573, AC051619.8, CIAO2B, TLCD4-RWDD3, VIRMA, RTL5, PPP1R3B, ENSG00000196605, MVB12A, TUBA3D, PPME1, NOMO1,
FZD1, ENSG00000225173, HTR5BP, SUSD2, GSTM2, STAT5A, NUP155, WDFY3, MRPS25, MAP2K1, ENSG00000237249, ENSG00000272389, CEP152, ATP10A, ENSG00000273536, FXR1, ST7-AS1, UTS2B, ENSG00000274269, DLGAP4, RFX7, ENSG00000235151, AC008438.2, MYOD1, SCN4A,
HLA-DOA, MAPKAPK2, ENSG00000255864, NUP133, ENSG00000239207, SLC6A9, IMPDH2, LINC00484, GTF3C4, EIF5, RNU6-1105P, LINC03146, TMPOP2, PRRX2, CCDC93, CRB2, RFNG, MCM3AP-AS1, TUBB4A, SNORD116-26, NAGPA-AS1, ELL, ENSG00000278879, CLPTM1, TNNI2,
RPL30P9, CNBD2, SIM1, HACD3, DLAT, LINC03122, TMEM102, HMGCL, ABHD6, ZNF443, MIR6815, MFNG, MTATP6P26, TEX41, RCAN2, ENSG00000229511, CTNS, ENSG00000234567, NAGK, WDR90, AF129075.2, ENSG00000214106, KLHL25, SH3TC2, ABI2,
ENSG00000233695, TLNRD1, DCXR, COPB2, ENSG00000258924, AC111152.2, CENPW, ENSG00000278334, NCAPD2, RPS11P7, LHFPL2, MIR4435-2, PXN, AP006219.1, AKAP8L, IGSF21, LOC643381, P3H3, UIMC1, BICD2, DCAF12, AC112907.1, FLYWCH1, MEIS2, GOLGA2,
CMTM3, NID1, SNORA24, SPATA41, ERRFI1, SAA2-SAA4, RBIS, FLNC-AS1, AIG1, RPL6P30, EGLN2, AC127496.6, ENSG00000261711, FZD5, MIR4710, SLC6A14P1, MYO3B, SOX7, ENSG00000218418, ZNF497, COPS9, MRPL28, OSER1, TMEM41A, TBC1D32,
SLX4, GPR176, ENSG00000177738, LYRM1, LINC02610, ENSG00000280287, C1orf159, RN7SL497P, DRAXIN, OXER1, BRINP2, CIMAP1B, NFKBIB, PCDHGA5, NUDT16L1, FBF1, FKBP1C, RNU4-48P, HPN, MIR5189, ENSG00000255213, IMMT, KLF11, AL117332.1, TTBK1,
ENSG00000237782, ENSG00000279429, SMAD7, TMTC2, BBS1, CHST14, MTIF2, SPRED2, LINC02958, POM121L2, CDCA3, ENTREP1, ENSG00000254027, TTC31, BX539320.1, SRGAP3, ZNF439, WNT4, ENSG00000237160, NPY, SCRN2, PCDH1, NECTIN3, KLHL6, COX8A,
UBASH3A, ENOPH1, ENSG00000260526, H4C5, MAGOHB, LINC00602, ENSG00000279444, TENT2, OGFOD1, ZNF438, VANGL1, TMEM117, FAM174A-DT, SENP3, NFKBIE, NANOS3, ENSG00000214301, ENSG00000180221, LDB1, WDR83OS, ATP7A, HIST1H3B, AICDA, LINC02872, B3GALT9,
C13orf46, DHX8, UBE2E1, SLC38A4, ATP9A, PPP1R10, POLG, ENSG00000259342, ENSG00000233155, ATCAY, PALM2, MIMS1, AL513190.1, AC009133.3, TLR1, ATP11A-AS1, TRIDDENT, MPDU1, ASB5, ZNF804B, SNORA36A, TRAPPC10, LL0XNC01-250H12.3, AVEN, AL096869.3,
ENSG00000268660, NOM1, GOLGA6L2, KCTD12, GRID1-AS2, ENSG00000276556, SLC7A7, CFAP263, ZFYVE9, SNRNP200, ECT2, AGAP6, ZHX1-C8orf76, JPH3, IDH2, ENSG00000236773, AGBL4-AS1, TEAD4, PUM3, MRPL45, SOCS4, RPS12P17, TCEA3, KCNS2, LINC02218,
TMCC3, MCOLN2, AC021549.1, MT-TT, ENSG00000276528, TRAPPC12, DPH2, ENSG00000204709, ZFPM2, KXD1, PLAUR, TRIM3, SNRPG, AAMP, FA2H, PTCD2, CFAP20DC, AKR1A1, ENSG00000229508, SPMAP2, ENSG00000252211, FUT9, SNORC, DNAJC5B, ENSG00000244627,
MIR3142HG, ENSG00000115239, AL359710.1, MACROD1, APOL2, COMMD3, VPS26BP1, AC244034.2, POLR2G, RPL7, ENSG00000198106, PTPN3, TSEN2, MOCS2, CDC73, CPNE1, ANKRA2, AC090912.3, ARHGAP27, ATP5MF, LINC02747, RPS12, DAP-DT, COX7A2, ITGA2,
LIPT1, AC108025.1, HPRT1, USP47, RPRD1B, COPB1, ZNF575, AL365181.4, SPOCK2, JSRP1, ENSG00000279063, ENSG00000268049, MRPL39, HECW2-AS1, CD300LB, ALG11, MSS51, RSU1, RPS27, EMC10, AL445645.1, STAT4-AS1, ENSG00000269749, SMAD4, AHI1,
PLEC, PDGFD, KCNMB4, SP3, ENSG00000267986, GRB14, ENSG00000235910, TCERG1, GPATCH8, DLG2, NEU1, LCN1P1, AC012409.1, PCDHGC4, RRAS2, AC091271.1, MAN1B1-DT, OBI1, CYP26A1, ZNF276, HSD17B1-AS1, AL353771.1, FALEC, NTN1, DECR1,
ENSG00000226400, NEURL4, NLGN3, ENSG00000240216, KRT18P11, MIR6752, RNA5SP411, STPG3, SLC7A8, STAG3L5P, AC084036.1, CFAP100, ZNF582, AC092078.1, DLGAP1, GNL3, KLHDC10, CD24, DENND5A, AC089999.1, PAGE3, MAP3K9-DT, ENSG00000255330, AGPAT2, GGTA1,
SYNGR1, SMG7, ANXA8L1, IGHD2-2, ZBTB20-AS4, REM1, WBP2NL, ENSG00000269153, ENSG00000232794, AMBRA1, A1BG, ALK, CD40, TRAF3IP2-AS1, TMEM161B-DT, LINC01581, AL121944.1, DENND11, ENSG00000226756, MLLT10, ZSCAN26, RHNO1, TMEM221, P2RY2, TMEM170A,
RGL2, FYB1, TRPV3, NRBF2, DYNLT1, DCAF1, AC091564.2, TCEAL3, ZNF706, SLC2A9-AS1, SEZ6, MIR6813, RNU7-140P, EXO5, INO80B-WBP1, LRRC25, EIF3G, ENSG00000250692, CLINT1, ENSG00000243225, PDE1A, MLXIPL, FHAD1, DNER, OTX2-AS1,
RHOBTB1, ENSG00000255267, SNORA26, AL391497.1, NLRP14, RNU5E-6P, PRCC, ENSG00000280022, ENSG00000243024, AC016735.1, TPTE2P7, ST3GAL4, POLE4P1, GPR108, PPP5C, PLGRKT, AC092953.2, NME1-NME2, MAP1LC3B, GOLM2, ZBTB43, PPP1R16B, ZNF773, KHDC4, FOXF1,
PDE4B, ZSCAN10, AL592424.1, DLG5, CSPG4P13, ENSG00000272523, AC012065.1, LINC02209, C14orf39, MIR4420, AL035420.1, IQCK, LINC01387, NAT16, ENSG00000280325, GATA3-AS1, MARVELD3, ENSG00000272525, HNRNPD, GAS2L2, LINC02542, RNU6-21P, VASN, AP001062.3, CLUH,
MIR100HG, FOXD3-AS1, ATRN, AC005329.2, ENSG00000228525, EIF3B, TUFMP1, RPLP0P2, ENSG00000250538, ENSG00000249287, ENSG00000259592, FBXL2, MIR6821, ENSG00000233328, MLEC, PLEKHM1P1, DCLK1, ATP5MK, ARRDC3, DAP3, ADAMTS5, AL442125.2, ENSG00000229999, AKAP5, MGAT4C,
ENSG00000279619, BRMS1L, UTP14A, EPB41, HUS1B, SUCO, HCK, IRS1, ENSG00000233915, KRT74, ENSG00000228285, SPARC, CTSO, AL451042.1, MMUT, CNEP1R1, ENSG00000229652, AC064801.1, COPZ2, SH3PXD2A-AS1, WDCP, REXO5, GOT2, LINC00336, LIPG,
SLC35G5, LOC105369167, AL450990.1, RPL15P4, EGFR, AL139424.1, ZYG11B, SLC22A15, AL158847.1, CBX5, ENSG00000272969, TNFRSF19, ENSG00000188660, KIF14, DIO3OS, TRIM61, ENSG00000261147, CD48, RPLP0, DUSP5, FRG1-DT, WDR47, LRIG3-DT, LMOD1, SF3B6,
AC092675.2, EXOG, RNU6-311P, NRGN, MUS81, LOC105371430, HK3, AL354892.1, LYPLAL1, SEPHS1P6, ENSG00000280092, TRIM24, CENPK, SDCCAG8, GALNT3, TNFRSF10C, TIAM2, SMG1P1, ZC4H2, CNIH2, SPCS3-AS1, LOC101927495, TMEM134, FAM86FP, TAMALIN,
KRTAP17-1, ZNF564, ENSG00000262583, TDRKH, ITPA, AC087623.2, LOC100130548, GPR153, ZNF517, AC090802.1, ENSG00000255364, DPH5, REV3L, AC120498.2, HDIP1, RNLS, GORASP2, LINC02522, UBE2Q1, NUDT11, MIR9-1HG, PHF5A, CBX8, ENSG00000253897, FBXL8,
CZIB-DT, TBC1D3P1-DHX40P1, SUPT20HL1, CEBPZOS, ENSG00000255091, ENSG00000213032, ENSG00000274647, AC068014.1, CA9, HECA, CD33, EFL1, ENSG00000251187, MIR6796, BEND4, RNU6-529P, ENSG00000256155, QSOX1, ENSG00000240524, PKD1P3, ENSG00000224727, AC135178.2, AHDC1, HOMEZ, AC016257.1,
PRRG2, NCAPH2, SNORD14D, NCKAP1, GPR156, LY75, ENSG00000259452, ENSG00000265982, ATXN7L2, CASKIN1, EXOSC1, NEU2, H1-1, SNX21, ENPP2, SIL1, LINC03040, COMP, LOC105373346, ENSG00000172974, ENSG00000280717, IL36R, POLR1B, ENSG00000272679, WFDC1,
ENSG00000272205, ENSG00000278667, LOXL1-AS1, ZNF213, SLC34A2, NUP93-DT, EIF2S2, MIR6880, CUX2, ENSG00000255513, YAE1, SLA2, RPP40, ENSG00000226386, ENSG00000278969, HINT3, CALHM6, LOC286177, ENSG00000260103, OR6L2P, ENSG00000274322, UBXN2B, ZNF3, TRBV19, TMEM267,
CCDC102B, TTLL10, ENSG00000242850, FTL, RGS3, FKBP14, IGSF8, ENSG00000216657, CSF2RA, RORA-AS1, BMPR1A, HOMER2, ICAM2, ENSG00000223485, ENSG00000255236, TECTA, LOC105370532, AC027243.2, ENSG00000278572, AL691459.1, ENSG00000234311, AC023137.1, AL138733.2, AC144836.1, PEA15,
DYNLRB2, SMCHD1, INSYN2B, SDR16C5, AC018558.2, ENSG00000258881, RPL32, ACAD11, VAMP3, CDS1, ENSG00000004866, MSANTD2, PURB, AC025810.1, LINC01978, LOC124903523, ENSG00000225850, OPLAH, HCP5, ATP4A, TM4SF18, PHF20, NR2C2AP, ASTL, ENSG00000229836,
AL355802.3, CX3CL1, SOX12, FDXACB1, ENSG00000253563, ZKSCAN7, PLA2G7, ENSG00000228125, WDR31, Z83851.2, LRRC52, SH3GL1P1, AC005920.4, SLC16A6, GPKOW, SYT1, AP000282.1, PPP2R5A, HAPLN1, PTX4, SLC35D4, SNORD36B, TIMM8B, VMA22, SOCS3,
PENK, ENSG00000213999, ENSG00000202360, GPT2, ENSG00000254091, TNKS, AL121820.2, AL356310.1, LHFPL3, BAX, PDZD4, AC004253.2, ISM2, CTXN1, RPS27AP3, PDCD11, IREB2, ENSG00000232480, ENSG00000215237, TNFRSF1B, EIF2B5, AP001266.2, NEAT1, MFF-DT, GSTZ1,
ENSG00000283108, OR2L5, TIRAP, LOC100506235, ENSG00000259581, SOX6, ENSG00000261487, MIR626, CHADL, RN7SL524P, ARHGAP1, SRR, SNX33, ADAMTS16-DT, CDKN2AIP, ENSG00000272192, ENSG00000270435, ENSG00000263788, CINP, KLHDC1, AC098614.1, NOP53, PRAP1, SYN3, SLC36A3,
ENSG00000280040, TOP2B, SH3D19, ENSG00000269460, CHST11, GPX3, CLEC3B, ENSG00000228175, HELLS, LAMP2, MTTP, SATB1, DNAH5, GMPSP1, HMBOX1, MRPL52, RFX1, KRT19P2, LINC01547, LINC02078, PRMT5, ZNF454, ENSG00000223721, CFAP68, MARCHF10-DT,
AC079031.1, OSTN-AS1, RNU6-1327P, CD274, EML6, ENSG00000225969, AURKB, ZNF555, BTG4, RF02164, AC090360.1, ZZEF1, ENSG00000250343, GINS3, FHDC1, SBF2, ENSG00000234771, LOC102723604, ENSG00000227497, SAP30-DT, ENSG00000225871, HEATR5A-DT, PLAGL2, TRD-AS1, ABLIM3,
AC011676.4, RASAL3, KREMEN1, ENSG00000266865, SPATC1L, PSME3, COLQ, AL390254.1, HMGA2, LOC124903667, SFTPA1, ITPKB, CIBAR1, LINC01144, PLXNC1, ENSG00000162840, CLGN, C1orf21-DT, TMEM100, PTPN4, ENSG00000268364, BCR, NR2F6, ENSG00000259859, SLC9A6,
AP001625.2, SAA2, ENSG00000226133, PVRIG, RNU6-1209P, ENSG00000283189, AC124067.4, MAP3K3, ENSG00000251682, AL161785.2, GKAP1, SLC25A5P5, AC133919.1, SLC30A6-DT, MAP3K7, PLA2G4D, UQCRC1, CLDND2, ENSG00000255230, RBPMS-AS1, KCNA6, LINC01451, SHISA6, NIBAN3, KL,
ATF7IP2, GPR25, CHRDL2, WDR76, ENSG00000225638, ENSG00000258677, ENSG00000260714, RPL7P57, MEAK7, SPATA32, EPHA1-AS1, CORO1B, RN7SL838P, FOCAD-AS1, SNX30, GCNT2, PHC1, RBM12, AC008543.5, AC026691.1, ENSG00000255551, MIR1299, ENSG00000198454, ZNF710, LRG1,
HMGB1, AC027682.4, MOS, GSK3B, ENSG00000258568, ENSG00000250114, CHAF1B, ENSG00000277782, AOC1, S100A13, SETD4, POLE2, ENSG00000225216, SRRM2, MIR1293, HDAC1, SAMD13, FANK1, TSNAX, ENSG00000267990, ENSG00000223920, GTPBP6, RBP7, AC108868.1, LINC01497,
RAB21, ENSG00000259425, ENSG00000229792, ENSG00000213590, ZPLD1, LOC105370061, AC015813.4, TM9SF1, PAPSS1, HSPBP1, TSACC, ENSG00000158169, MAEA, ENSG00000196826, KIAA1191P2, FAM162A, DMBX1, ENSG00000271269, ANKRD27, HSD11B2, MIR324, BCL7B, AC023490.2, AC090971.1, NRN1,
LOC101928335, MIR5691, SLC44A4, MTCO3P12, GALNT14, ENSG00000253173, NCOA1, AC120498.9, NNMT, LINC00327, ENSG00000218226, ATP6V0A1, MSX1, MMP19, P4HTM, GARIN5A, KDM6B, ENSG00000277108, GAA, RPP30, CSNK2B, ANK2, FBXL5, MIR190B, C1orf220,
LINC01194, DRC1, RCAN2-DT, PHACTR3, ZNF670-ZNF695, GOLGA7, CRLS1, PPP2R2A, MRPL55, WDR36, AC008080.3, Z99943.1, MOGS, TMEM140, AC245014.3, IL10RB, TBCC, PPP2R1A, AC073050.1, ENSG00000174678, ENSG00000279720, CREBBP, ENSG00000279009, AQP3, OSTM1,
XPOTP1, TMEM14A, AC004771.3, RNH1, HEATR6, CASTOR3P, MAP4K5, BIRC3, SP8, SF3B4, CDT1, PPP1R21, FIGNL2-DT, WEE1, MIDEAS-AS1, IGSF1, CDK5R1, AC092803.1, ENSG00000226668, AC090286.1, LY75-CD302, YAF2, NSMCE2, MIR4681, ZNF100,
CDC42BPA, FES, ENSG00000181511, CD4, OXSM, HYLS1, FOXN1, SLC38A9, ADD3, ZCCHC18, LRRC37A7P, PPIB, NKX6-1, OSMR, DHX36, SLC5A1, ENSG00000273800, PGAP6, MKX, ENSG00000223797, DPH3, MTNR1A, GNG11, ZNF549, H2BC4,
TMEM138, P4HA3, FAM169BP, CA11, FLJ46284, LTF, C10orf90, ENSG00000231069, ENSG00000232504, ENSG00000232185, LRRC37A3, ZNF324, TNFRSF4, AC010542.5, ENSG00000246250, DAZAP2, ZNF629, SRXN1, AC012508.2, ENSG00000270378, SH3GLB2, ABCA1, SHISA3, MST1L, PBK,
TMCO1, GPC5-AS1, PMS1, LINC00856, ENSG00000279484, PAG1, ENSG00000229167, ABCB7, TMEM68, SS18, IGFBP3, UBE2R2, RDH11, ACTA2-AS1, AC090912.1, ENSG00000214999, C1orf35, TNS1, ENSG00000197445, SLC34A3, BRICD5, ALKBH6, KRT18P14, GMDS, ENSG00000230477,
COL4A4, ENSG00000280304, ENSG00000249175, SLC4A3, STK16, ENSG00000182621, ADM, FBXW8, LGR6, FAM133B, UBE2I-AS1, ENSG00000273015, ENSG00000272752, ZBTB9, ACTR5, SLC38A4-AS1, AVPR1B-DT, ASB9, ENSG00000236333, ENSG00000214525, ZNF584, ENSG00000279396, RNU6-29P, ENSG00000259308, CHST13,
BCO1, ZSCAN5A, AL031714.1, CPS1, A2M-AS1, NCAN, DGKK, TIMM29, LINC01914, OR8J3, N4BP1, PDGFA-DT, ENSG00000267179, ENSG00000271190, PDE2A-AS1, CCDC112, AGPAT3, NGDN, AP000879.1, PIEZO2, ESRP1, DTWD1P1, ACADS, RSAD1, CENPA,
TBX1, ATP5PF, ENSG00000253618, LEP, PSMB8-AS1, MT1E, RPS23, KCTD7, PPARD, ENSG00000272282, ENSG00000253234, ANKZF1, GNAO1-DT, MICAL3, PLPBP, MIR616, AC012676.3, ENSG00000232970, RNA5SP222, GPRACR, MYL12-AS1, IFNAR1, AC092140.1, OTULIN, ACP6,
ZNF778, PRR25, CCDC86P2, NQO2-AS1, PTGFRN, MFN1, PSD2, AKT1S1, EGLN1, TRUB2, H4C8, ENSG00000276494, CXorf58, CHST3, ENSG00000258785, KIFBP, ELOVL1, B4GALT7, PSCA, POGLUT3, TFCP2L1, UPK1A, TNFRSF10B-AS1, ENSG00000261349, SEC61B,
LOC124902453, L3MBTL3, RN7SL744P, COL20A1, FLJ16779, AC005332.1, UNC5A, AC012560.1, ENSG00000243007, ENSG00000277986, HTR4, ZNF576, RNU1-2, ATP9B, HOXD8, GPX1, NDUFB4P2, ENSG00000233975, WDR11-DT, TMEM248, ARF6, LIPT2-AS1, LOC101929408, EXOSC3, CACNG6,
TRIM58, CENPX, RPS21-DT, MNT, ENSG00000215464, KRT7-AS, FPGS, LRRC74B, TTF1, VDAC2, RDH13, JMJD8, SMIM47, CDC123, GP2, ENSG00000259987, ENSG00000187812, SOCS2-AS1, AC004233.1, CFAP65-AS1, AL356740.1, ENSG00000262678, CASP2, RNA5SP456, AC135048.3,
FDXR, ENSG00000260650, ENSG00000225975, AC016866.2, AL034550.1, TMEM41B, RNA5SP407, LINC02015, GABRA4, GAS6, NPR1, WFS1, CDC42EP1, SOWAHC, AL512274.1, APP, TBC1D19, ARHGAP5, PAWR, ARHGAP44, ENSG00000273998, NARF-AS2, CNTNAP2, ENSG00000262920, ENSG00000251670,
JRK, DDX23, ENSG00000258404, PRDM16, DENND1C, ENSG00000265818, SIK2, SMIM15P2, ENSG00000244301, ENSG00000228917, PSMC4, ENSG00000263017, ENSG00000250519, ZNF687-AS1, LINC01285, ROCK1P1, ELL2, LAP3, RNU6-951P, CCDC13-AS2, AF131216.4, HFE, PTPN23-DT, BMS1P4, NKILA,
ACY1, MT-TL2, ZNF436, YJU2, MIR1237, IZUMO1R, HGSNAT, PCLAF, SLC25A19, VESTAR, RNA5SP436, SFTA2, NLRP1, FOXJ1, FAM174B, SLC33A1, ENSG00000267594, NPAS4, DOK2, PRICKLE1, ADM2, GRIA2, CRPPA-AS1, RN7SL659P, ENSG00000267113,
GALNT17, SLC16A3, CACTIN, LINC02620, ENSG00000260669, CCT6A, AC005544.2, ENSG00000277878, ENSG00000226239, MIR4692, TMEM52B, ATP1A1-AS1, ENSG00000180105, SGSM1, LINC02504, ZDHHC12, TTLL13, IRF6, ENSG00000229106, RPL7AP8, SNORD72, DSCAML1, RIPOR2, EOLA2-DT, TBC1D16,
LARS2, ENSG00000251038, PSMB4, RNF145, AC003986.2, DIPK1A, PHF6, KLHDC4, ENSG00000226819, MRPL43, PPM1K, AL353622.2, TMSB15B, UST, LINC01305, CDKL5, AC010761.6, LINC00612, MTSS2, AC016396.2, REPS1, CORIN, ENSG00000280160, ZNF782, ACTA1,
SPINK5, H2AC11, CILP, KCNA2, COQ6, CLN6, ADCY9, C3, ENSG00000205464, DNAJC16, DDX19A-DT, CKMT2, ZFP91P1, ENSG00000259164, ZNF639, RNF113A, EPHX2, PRB2, RN7SL685P, ENSG00000248127, LOC124904802, ENSG00000279631, MIR3183, C16orf90, CA13,
JRKL, DNAI7, TBL1XR1, HMGXB4, EOGT, ENDOU, NFATC2IP, CSF2RBP1, SMC1B, SLC25A23, STUB1-DT, ATPSCKMT, SOX1, ENSG00000243864, GOLGA2P10, ZNF670, AC087276.1, CPNE8, ZNF668, RAF1, LINC02307, SPATA6, ENSG00000213212, ARL13B, ENSG00000278822,
VAV2, ENKUR, ZNF524, ANKRD36BP2, LINC01584, MOSMO, ALG1L9P, PKIB, COPS8, PRIMA1, SLC8A3, VWC2L-IT1, EPRS1, ENSG00000256347, KLF4P1, PKHD1L1, ENSG00000279119, COG4, ENSG00000244490, MIR4795, DMC1, PLAC8, C4orf46, LINC03033, GFRA2,
CALR, RNA5SP181, ADGRE2, C19orf85, GALNT7-DT, ENSG00000213133, MACROD2-IT1, RAP2A, CCDC169, NKX2-8, ENSG00000262708, ENSG00000269469, LOC101930041, ENSG00000274760, ZNF311, PIP5K1C, IL5RA, ENSG00000241146, WARS1, LINC00620, NUP160, HMCN1, PADI1, OVOS2P, GLIS2-AS1,
KLRK1, ENSG00000271853, ZSCAN23, LINC01549, HDAC10, GLUD1P3, HNRNPDL, ENSG00000274500, SERPINH1, ENSG00000242411, ENSG00000217825, MIR3913-1, TAFA2, EGR2, MED1, ENSG00000218350, TMEM263, COX7A1, ENSG00000255471, LOC100130587, RPS27A, AL008718.3, RBM26-AS1, LOC283683, ZBED1,
ENSG00000224647, SHCBP1, SYP, ZNF780B, RNF38, PAQR5-DT, E2F7, DPP7, RLIG1, NFRKB, BAZ1A, TMEM120A, SH2D4B, NRTN, ENSG00000279840, EMC6, CRACD, NRBP1, LRCH4, LINC01359, TMED3, EXOC6B, KARS1P2, ENSG00000279901, ENSG00000270024,
CAB39, DGUOK-AS1, WARS2-AS1, RINL, GPANK1, MSANTD3, EIF5A2, GTF2E2, NBPF19, DCTN6, ACOX3, CNTN1, AP001970.1, RNU6-1069P, GABRB3, ENSG00000233243, ENSG00000280331, POLR2LP1, EIF3F, FAM222B, CLDND1, CES3, DKK3, LOC101928093, SLC16A8,
PELP1, TLL1, UQCRB, CCDC122, ENSG00000227203, RBM19, ODF2, KAZALD1, ACTR10, CPXCR1, SNX22, VTRNA1-1, CHRD, AL449266.1, AL109811.4, AXDND1, CABP1, SNHG12, PCDHGB6, HADH, MIR3661, FAM91A1, RMI2, TRAV31, GABRA6,
ZNF165, AP000755.2, LMNB1, AP1AR, AC015631.1, ATP11C, RUSF1-DT, FAM199X, EPC1-AS1, CRYGD, RAB24, LINC00355, LOC124903031, CHKB-CPT1B, BRIP1, CASP4, AC010280.1, ENSG00000232736, ENSG00000235510, MAP3K15, POLR2L, ETF1, GRHL2, SELENOO, CTC1,
AC004803.1, CHMP5, SKIL, AL118556.1, ENSG00000279273, UBE2L6, ANKRD13C, RBM41, GRK4, TSPAN4, DUSP7, KRABD5, OXCT2P1, PIGN, TMEM220, ADCK1, NTN4, VTI1A, RPS2P48, SLC35C1, SSC5D, ENSG00000233672, RNF144A, SERF2, ENSG00000254363,
SCN3B, AC020656.1, CAMK2A, DACT3-AS1, LOC128071543, CRYL1, DRD1, RIMOC1, LEF1-AS1, SRSF8CP, ENSG00000223745, QRFP, RBAKDN, AC018926.2, CTH, DKK1, ADRA2A, RBP4, LOC124900265, AC145124.1, AC002128.2, TIGD5, CDYL, LAMTOR4, CDK12,
AC064834.1, MIR5680, LMAN2, FAXDC2, ZCWPW2, AL157400.5, COL27A1, CFAP95-DT, MRPL19, SNX11, MIR4281, EIF4ENIF1, FOXP4, LOC105372165, CLN3, TC2N, DCUN1D5, COQ10B, SENP8, ENSG00000268061, POLR2H, ENSG00000270929, MIPEPP3, SHLD3, F10,
MUC20, AC091962.1, KLC4, TPSAB1, ENSG00000235663, LOC101927657, ENSG00000242390, ENSG00000257489, SLC25A6, LINC00690, ENSG00000259498, PAK4, ZSWIM1, ENSG00000218980, SUGT1P1, CDC25C, BORA, GAL3ST1, GRIK4, LINC00941, MAHAC, S100A12, ACTR3B, ACTR1A, WDR87BP,
VTN, ENSG00000233270, ZNG1E, KIAA1191, RNVU1-15, AL772202.1, B3GAT2, FASTKD3, ENSG00000219951, ENSG00000235645, ENSG00000228430, NISCH, ENSG00000233352, ATMIN, SSPN, SLC26A10P, SLC30A1, GPATCH2, TMX2-CTNND1, TM4SF19-AS1, CDK5RAP3, BAZ1A-AS1, RAD52, LAMC2, AP002360.2,
ETV3, AC138028.6, ARIH2OS, AMD1, LSM6, RN7SL319P, AC034229.2, ENSG00000250159, ENSG00000186854, SALL2, RHOD, ST3GAL3, TOMM40P4, AC023511.1, FBXL19-AS1, PANX2, BLOC1S4, RFPL4AP5, PAIP2B, DNAJC2, HSPB1, SEC24C, ENSG00000254929, TGIF1, LINC03066,
NEDD4, RGPD2, VMP1, MIR551B, DUS1L, ENSG00000242147, ENSG00000258967, MARK1, PTMS, CMIP, TRPC4, FAM234B, CAP1, PKD2, SNRPF-DT, HPS3, ENSG00000234383, AGAP5, PAXIP1, AC135050.5, TEX2, NLRP2, PRKAG1, CXCL6, PRAF2,
KLRG1, ENSG00000275503, ENSG00000266824, LRMDA, AL356017.1, TOMM5, TFAP2E-AS1, IQSEC3-AS3, DSC3, SSH1, ENSG00000242440, ABHD18, SKOR2, APCDD1, APBB3, ZRANB2, ANAPC16, GOLGA4, ENSG00000276771, TCEAL9, TUFT1, AC090630.1, SLITRK5, HUS1, ZPBP
